Organism: Macaca mulatta
Source: Gene Ontology annotations
Aspect: biological process
Evidence codes: IEA electronic annotation

Genes annotated directly (1):
- SVEP1 (sushi, von Willebrand factor type A, EGF and pentraxin domain containing 1): involved in, IEA

Further genes annotated to more specific terms (12):
SOX9, THY1, CRB2, SAMD7, DZANK1, RORB, LOC696443, PROM1, TH, SDK2, RDH13, NRL

GO term: eye photoreceptor cell differentiation
The process in which a relatively unspecialized cell acquires the specialized features of a photoreceptor cell, as found in the eye, the primary visual organ of most organisms.
Identifier: GO:0001754
Parent terms: is a photoreceptor cell differentiation; part of eye morphogenesis
Child terms with annotated genes: eye photoreceptor cell development (9); camera-type eye photoreceptor cell differentiation (9)
